COLO-792
Homo sapiens, Harmonizome dataset GDSC Cell Line Gene Expression Profiles

disease: malignant melanoma (Cell Line Ontology, CLO_0002560)

Set type: cell line
Association: gene-cell line associations by differential expression of gene across cell lines
Measurement: gene expression by microarray

High expression (493):
SCARB1, LIMS2, SLC16A8, PDK2, OR7E156P, TCTA, AGPAT1, DET1, MLX, ACY1, SH3BP4, BEST1, RPH3A, SYNGR1, HCG4, GAPDHS, MRPL16, ABCD1, PPT2, TRIM32, GATB, GPR143, MOCS1, TOLLIP, USF2,
TMUB2, PLEKHB2, VEGFB, HMG20B, NSG1, CYP27A1, PIGV, ATF6B, CYB561D2, TIMP2, MCAT, PEPD, LARS2, SORBS1, CTSZ, KBTBD4, TEX261, NT5C, MAFF, MAP3K3, HEMK1, BIRC7, VPS33B, SLC31A2, STAM,
STXBP1, PEX26, OMG, MMS19, ADNP2, FASTK, PLA2G6, TAOK2, SNX17, EDNRB, ACO2, TNFRSF14, NT5DC3, CDYL, TBC1D16, ABL1, FAHD2A, WFDC1, OR7A5, FEM1B, CHPT1, SLC1A4, POLG, EN2, PCBP1,
RENBP, ALKBH4, KLHL18, TCN2, VPS26C, TAP2, PYCARD, FIS1, MPI, SLC7A4, CCN3, INTS9, MBP, SIRT5, MPV17, MECP2, NMRK2, FAH, BCL2L13, ABCB6, TSPAN4, HS1BP3, TBC1D13, COQ4, IGF1R,
PLA2G4C, MYEF2, RING1, SLC4A2, TEX264, KLF11, HSPB2, ATP6V0A4, NAGPA, AGPAT2, CLCN7, ST3GAL4, CTNS, GMPR, TPP1, GTF3C2, SLC5A4, MOB3B, PTCD1, ARRB1, HACL2, TGFBRAP1, APOE, HELZ, DUSP3,
TRPV4, PLOD3, SF3A1, FAM168A, ABR, CRTC3, DCPS, RPP25, PLEKHO2, TMEM147, LIMD1, TYRO3, TPRA1, CST2, AP3S2, LINC00339, HACD1, CITED1, BCS1L, SLC25A23, VPS52, GORASP1, OR7E37P, PLEKHG3, BCKDK,
SYNM, MAP3K11, TMEM115, DAG1, CDK5R1, NCOR2, ILK, ZFYVE26, PLXNC1, DEXI, HPS1, PLXNA1, UNC45A, RAB6B, OCA2, THRA, BAMBI, MRM1, SCO2, COASY, VAT1, SLC45A2, BBC3, KATNIP, TSPO,
AEN, SLC16A6, FAM50B, SOX10, RAD51D, HIP1R, GGCX, MERTK, NAGLU, SLC25A4, BYSL, M6PR, SIRPA, PLOD1, PRKAB2, PHC2, CNP, SELENOW, PTDSS2, PIP4K2B, MRPL34, MAEA, KCNS3, RXRB, PACSIN2,
HPS5, TYRP1, TRIM2, PXMP4, MRPL23, DCAF7, ASB7, CSNK2B, ADIPOR2, SPRED2, WIPF2, TOMM40, GPRC5B, ITPKB, IL12RB2, DMXL1, SLC61A1, BNC2, MLXIP, KCTD15, PARVB, UBL3, IGSF3, TACO1, CCL18,
ACOT8, BTD, MYLIP, ACBD4, TFAP2A, BAG6, PSEN2, LARGE1, ZMAT5, DCT, CTSD, IL17RC, LZTS1, CDK2, CPEB1, B3GNT1, TYR, GSN, SMUG1, NAGA, ATP6V0C, SLC25A11, HSD17B1, ENTPD6, GAS2L1,
FNTB, FLJ11710, CCN5, CHST10, TTLL4, SERPINF1, UBAC1, HDHD3, MEN1, GPX1, MPZ, NUDT3, MICAL3, KRTAP5-8, PEX12, MCOLN1, CRELD1, CASQ2, STRADA, PLXNB3, CA14, EFHD1, PMEL, LDLRAP1, SIGIRR,
CAPN3, ZBTB43, DNASE1L1, RAB5C, TRIM27, EXOC7, SURF1, LMTK1, HAS2, HTRA2, TK1, HEXA, GRN, IP6K1, DCAKD, GPR137B, FBXO7, TRAK2, RETSAT, DIP2C, TMEM53, CHMP6, IDH3G, SKIC8, GNB1L,
STAT3, C8B, CNDP2, GLB1L, SLC6A8, DLL3, MMP17, SNRK, POLDIP3, RGL2, KLHL21, GRHPR, TRIB1, SLC66A2, ADCY9, GPR19, APEH, NARS2, KIF5A, PLCD1, IMP3, ATP6V1F, DAAM2, CLPB, DVL3,
PDE1B, DERA, PDK3, BACE2, COX5A, DOLK, TRIOBP, SLC12A7, SS18L1, FGD1, ONECUT1, CPN2, HIGD2A, FN3KRP, ADCY6, YIPF4, PFKFB4, FBXW2, SSH1, CERK, CDS2, DALRD3, FXN, BLTP2, TRIB2,
NRP2, BAIAP2, GJB1, SLC27A3, DPM2, TNFAIP1, RAB38, TMEM127, KCNAB2, EXOC6B, SP2, OCEL1, PLP1, TAF6, PIR, RAB3IL1, NHEJ1, ENPP2, LMF2, NDUFA8, CCNP, PYGB, ACP2, PANK4, PIP4K2A,
CAV3, TGDS, ASB6, PRRC2A, TAF10, TF, HSPA1L, TSPAN14, ARSB, PGM1, PCDHB17P, MYO9B, RGR, NR4A3, ABT1, ATP5F1D, JMJD6, USP46, TBX2, PPP1R26, TKT, CIAO1, YWHAH, SIGMAR1, SNX11,
ZNF672, GTF2H4, CA8, TOMM22, SLC11A2, RNF144A, MAP3K15, MARCHF2, MRPL12, GPR27, CPSF4, ANKRD28, NGRN, MAPK8IP2, NOTCH1, NAV2, ENDOG, VPS33A, IER5, TRAF4, BIN3, PHLDA1, SLC25A20, MTCH1, SIRT4,
PIN1, NPEPPS, SDC3, RNF5, ITPK1, CLN3, DNAJC4, NQO2, NLK, ZNF24, FUZ, QPCT, UBE3B, KCNN2, COX7A2L, IL11RA, PNPLA3, PAM16, CASP2, PMPCA, QPRT, UAP1L1, RHOB, MSRB2, VPS53,
SCAMP2, TXN2, TLE1, AVPI1, TMCC2, CNNM2, FLOT1, SLC2A11, PARG, CTSA, UBE2Z, GNRHR, PHF1, RXRG, ZNF668, GTF3C5, ENTPD1, SUOX, BBS10, TUBG1, LRP4, AP1S2, PLXND1, SLC7A5, CSRP2,
TUFM, MRPS11, GPS1, ABTB2, PRKD3, STAT5A, SLC7A1, IFRD2, SDF4, TMX2, ACP5, HOXD1, MFGE8, ATP6V0A1, ATP13A2, ETV4, TRAK1, SLC9A6

Low expression (544):
THOC2, SLTM, DDX46, HSP90B1, RBM34, OLA1, CUL3, DNTTIP2, MPHOSPH10, CEBPZ, TMCO1, ZNF638, RPS25, HSPA4, ZNF318, U2SURP, GPATCH1, SSB, SENP6, UTP11, RSL1D1, CDC5L, GNL2, NOL8, FIP1L1,
EPRS1, IK, NUCLEOLIN, LARP7, NUCB2, RPL6, DNAJC2, ZNF451, ZNF146, HDAC2, SNW1, NACA, PHIP, COPB1, RPS24, INTS8, GOLGA5, NUCKS1, GNL3, SYF2, NAA15, NDUFS5, PSMA4, PCNT, DHCR7,
PCM1, RPL24, SLC4A1AP, FNBP4, UBXN4, IMMT, DDX50, ERCC5, EBAG9, CFDP1, TERF1, RPS6, KARS1, SRSF11, ARL3, RALA, AHCTF1, PFDN5, EIF3H, EXOSC9, DDX24, SEC62, RPL7, SCFD1, DCAF6,
HSPA9, YTHDC1, DDX1, PDS5A, MBD4, HSP90AB1, METTL5, CCDC59, BMS1, RANBP2, REPS1, EEA1, RPL14, UPF3B, DDX27, CSPP1, ZC3H11A, TOMM34, ZNF354A, PSMC1, RPS20, SAFB, ORC3, POLR3C, SUPT16H,
RWDD1, GGPS1, HSP90AA1, VPS45, NSA2, RFC1, EBNA1BP2, VRK1, TOP2B, DDX18, PFDN2, AIMP1, HTATSF1, ZNF292, PHF3, GGNBP2, EIF2S2, EEF1A1, EXOSC10, SYNCRIP, MATR3, SRP14, CENPC, SNRPD2, PFDN4,
ERH, PSMD1, EMC2, TPR, TCERG1, TRIT1, NAE1, PNN, PSMA6, CCT6A, CEP290, PDSS2, RBBP6, EIF5B, CEP63, USP47, OFD1, SMC3, KIF5B, PPIG, MTIF2, SEC63, NRDC, METAP2, COPS2,
ZC3H15, TOP1, RPL11, NASP, EIF3A, SRP72, USP16, ATR, MFAP1, HNRNPA1, CDC27, LUC7L3, ANKRD36B, ENY2, KTN1, MRPS31, RIOK2, SMAP1, PSMD7, BRCC3, PGD, NPM1, FAM32A, RPL22, RPL23A,
IFT52, LUC7L2, UQCRB, FRY, RPL31, CPSF6, RNASET2, RPS8, EIF2B3, BPTF, RPL36AL, EHBP1, ATF6, PSMD4, DNM1L, SKP1, CCPG1, DOP1A, CCT8, CLPX, YLPM1, RBM39, SUB1, PUM3, RPL35A,
BACE1, PPP2R2D, RPS7, NBN, CHD8, ANKRD11, UBE2V2, MPHOSPH6, RPL37, BRD7, GMPS, ATXN3, RSRC1, MRPS22, TAC1, EIF3J, PAF1, RANBP1, TTC1, DENND4A, SNX2, PRPF3, STN1, IFT74, THOC1,
RPL17, RUFY1, MTDH, IQCB1, GNPAT, NEMF, TTC19, EIF3E, SNAPC1, PUS3, HNRNPDL, ZW10, RAD50, NIPBL, PSMA2, CDRT4, TBC1D31, NOLC1, DHX29, TBCE, SRP54, U2AF1, MRPL22, CASP8AP2, NKTR,
CTCF, IFT57, PIN4, WDR70, SUPT3H, RPS27, TTF1, TAX1BP1, GOLGB1, TAB2, UBE2J1, EIF4G3, TAF5, PHF20L1, CLK1, ARFGEF1, AHI1, SETD2, ZNF430, POGLUT2, PPP4R3A, PTPN4, MIA2, DCAF1, NDUFS4,
SMC5, CAPZA1, RPS27A, COPB2, UIMC1, COPS3, DDX21, MDN1, MRE11, RBBP8, RLF, MMUT, PEX3, SEPTIN7, AKR1C3, FXR1, ZBTB35, EIF2AK1, IFT38, PSMC6, QSER1, SCAF11, CLSTN3, ELK4, RPL30,
ABRAXAS2, UPF2, ZZZ3, BCAS2, MED7, GPM6A, PARP2, DNMBP, FH, AKAP8L, SRP19, GTPBP4, DZIP1, COPS5, USO1, MTREX, HMGN1, BRD8, CENPS, KIFAP3, EFHC1, PSMD14, ZC3H14, TTF2, HYPK,
KIF18A, CSDE1, PABPC1, EID1, ZNF84, SAFB2, DNAJC8, PPA2, KDM4C, MTRF1, CENPN, PRKCI, RPGR, KLC2, ELOC, TBX19, IFT122, INTS7, THUMPD1, POLR2B, SCN9A, NUP88, NOP56, DNAJC7, ZNF12,
RPS3A, NPY1R, ZNF248, EIF2S1, BCLAF1, EIF5, PPP4R3B, MARK3, DNAJC3, TAF7, RAB2A, CEP83, ZNF143, CHUK, CSE1L, LOC647070, TLK2, PABPC3, EXOC2, SLC14A1, UCHL5, CLINT1, PDCD5, TCP1, ZSCAN12,
LRRFIP1, DDX10, MACO1, INVS, RPP30, GDI2, TYW2, ZNF7, FBXO22, SPDL1, UFC1, THOC7, USP33, TAF1D, DFFA, SPIDR, USP34, DRC9, R3HDM1, KPNB1, ADAM28, MFN1, ZNF136, SNRPD1, COX7B,
RPL4, ICE2, PAK1IP1, CNOT1, MPC2, USP1, RPS23, KIAA0753, SHOC2, NRBP1, ZDHHC13, BAZ1A, RPS6KB1, CDC42SE2, RBMX, HNRNPU, TFPI, RPL12, XPA, TRPC5, ARID4B, EEF1B2, TAGLN, TRIP11, USP15,
ZNF271P, IFNA16, UTP14A, PRDX2, LTB4R, ADAMTSL4, HMGCS1, ATMIN, TARS1, GRK4, PRIM2, NIPAL3, TWSG1, THYN1, WRN, RPL19, ENSA, ATP5PO, TCF4, SPG11, TSPYL4, FAF1, UQCRC2, BCCIP, ARCN1,
SNX19, CYB5B, ECPAS, DYNLT1, MAPK12, FKBP3, MNAT1, UBE3A, HSF2BP, KIF3A, GARS1, ADK, ZNF195, RAB40B, ATP5IF1, KCNAB1, ZNF573, PDCD4, RFPL1S, RPL5, EIF3M, ASF1A, INTS12, FRG1, ZNF473,
SLC35F5, CNOT2, PRRC2C, FBXO38, GLMN, ZNF557, MYH8, MAGEB2, SLC13A1, WTAP, CCDC92, FCHSD2, PRPF40A, EEF1A2, PPP2CA, EPB41, NUP133, CMKLR2, CEBPG, NUP107, RPL9, RPL23, MSH3, FUCA1, LIME1,
GON4L, CHD1L, SNAP29, MAPKAPK5, NCAPG, DROSHA, SH3GLB1, NDC80, CEACAM7, CACYBP, GLG1, PHF10, SQLE, ASNSD1, PHKB, RARS1, SLC22A5, SORCS3, RIF1, TSEN2, UTP3, PCSK1, XRCC2, TIAL1, GOLIM4,
MMP9, ATP5PB, LSM3, HNRNPC, RTF1, NCAPD3, CETN2, NUDT13, SNX13, PCSK6, GTF2I, XRCC5, TAF1B, ZNF155, TPP2, KPNA4, GPALPP1, MTO1, MTERF3
